# GOBP_ALPHA_LINOLENIC_ACID_METABOLIC_PROCESS

Organism: Homo sapiens
Source: MSigDB 2026.2.Hs, GO biological process

alpha-linolenic acid metabolic process

Members (10):
FADS2 ELOVL5 ELOVL1 ELOVL2 ACAA1 ABCD1 ELOVL3 SCP2 FADS1 ACOT8

Exact source: GO:0036109
